Abnormal scrotum morphology
Homo sapiens, Human Phenotype Ontology gene annotations

Any structural abnormality of the scrotum, i.e., the sac that contains the testes, epididymis, and the lower part of the spermatic cord.

Identifier: HP:0000045
Synonyms: Abnormality of the scrotum
Parent terms: is a Abnormal male external genitalia morphology
Child terms with annotated genes: Small scrotum (74); Bifid scrotum (37); Shawl scrotum (27); Prominent scrotal raphe (1); Absent scrotum (2); Scrotal hyperpigmentation (4); Abnormal scrotal rugation (4); Varicocele (12); Neoplasm of the scrotum (1)

Genes with this phenotype in their diseases (18):
- ACTB (actin beta): Becker nevus syndrome (ORPHA:64755, occasional)
- CDKN1C (cyclin dependent kinase inhibitor 1C): Silver-Russell syndrome due to a point mutation (ORPHA:397590, frequent)
- DHX37 (DEAH-box helicase 37): 46,XY partial gonadal dysgenesis (ORPHA:251510, very frequent)
- GATA4 (GATA binding protein 4): 46,XY partial gonadal dysgenesis (ORPHA:251510, very frequent)
- HMGA2 (high mobility group AT-hook 2): Silver-Russell syndrome due to a point mutation (ORPHA:397590, frequent)
- IGF2 (insulin like growth factor 2): Silver-Russell syndrome due to a point mutation (ORPHA:397590, frequent)
- MAP3K1 (mitogen-activated protein kinase kinase kinase 1): 46,XY partial gonadal dysgenesis (ORPHA:251510, very frequent)
- MAPRE2 (microtubule associated protein RP/EB family member 2): Multiple benign circumferential skin creases on limbs (ORPHA:2505, occasional)
- NR0B1 (nuclear receptor subfamily 0 group B member 1): 46,XY partial gonadal dysgenesis (ORPHA:251510, very frequent)
- NR5A1 (nuclear receptor subfamily 5 group A member 1): 46,XY partial gonadal dysgenesis (ORPHA:251510, very frequent)
- PLAG1 (PLAG1 zinc finger): Silver-Russell syndrome due to a point mutation (ORPHA:397590, frequent)
- SOX9 (SRY-box transcription factor 9): 46,XY partial gonadal dysgenesis (ORPHA:251510, very frequent)
- SRY (sex determining region Y): 45,X/46,XY mixed gonadal dysgenesis (ORPHA:1772, occasional); 46,XY partial gonadal dysgenesis (ORPHA:251510, very frequent)
- TUBB (tubulin beta class I): Multiple benign circumferential skin creases on limbs (ORPHA:2505, occasional)
- VAMP7 (vesicle associated membrane protein 7): 46,XY partial gonadal dysgenesis (ORPHA:251510, very frequent)
- WT1 (WT1 transcription factor): 46,XY partial gonadal dysgenesis (ORPHA:251510, very frequent)
- WWOX (WW domain containing oxidoreductase): 46,XY partial gonadal dysgenesis (ORPHA:251510, very frequent)
- ZFPM2 (zinc finger protein, FOG family member 2): 46,XY partial gonadal dysgenesis (ORPHA:251510, very frequent)

Further genes annotated to more specific terms (135):
PSMD12, SAMD9, ALG12, CYP17A1, DACT1, CHD7, MAGEL2, TMCO1, TRIP13, GRIP1, CDK4, BMP4, SLC25A24, CTR9, KAT6B, SPTBN1, MAB21L1, TBC1D20, HERC2, SNORD115-1, EFNB1, FREM2, HSD3B2, KRT5, SIM1,
RFX7, FARSB, SEMA3E, POR, IRF6, H19, KCNK3, MID1, BLTP1, RNU5B-1, MYH3, TM2D3, MYRF, POLR1B, REST, RSPO2, POGLUT1, STXBP1, MED12, EP300, POLR1C, NPAP1, LMX1B, FLI1, HNF1B,
SNRPN, IER3IP1, MEGF8, METTL23, ERCC2, CREBBP, RAB3GAP2, ZRSR2, PHF6, TOE1, STT3B, CILK1, NSUN2, PTEN, FAT4, SALL1, DIS3L2, RYR1, WNT7A, FGD1, ATRX, WNT3, ORC1, TCOF1, GINS3,
SEL1L, UPB1, FRAS1, TRRAP, ORC6, SRCAP, DHCR7, HOXA13, TSPYL1, BRCA2, LHX1, PWAR1, SRD5A2, STT3A, HOXD13, POFUT1, ZEB2, AR, TSHZ3, COLEC10, GPC3, TBX3, MKRN3, PWRN1, POLR1D,
MAMLD1, NDN, LAMA5, PNPLA6, CDH11, POU6F2, MKRN3-AS1, OPHN1, SPECC1L, RAB18, GLI3, MTM1, TBX4, TWIST2, HSD17B3, CHRNG, CYB5A, DYRK1A, SETBP1, ALX4, KIFBP, FZD2, TRIM28, BUB1B, ARCN1,
PSENEN, ANOS1, NEXMIF, SNHG14, FGFR2, PTRH2, SRRM2, OCA2, SNORD116-1, NECTIN1
